D3 vitamins binding
Macaca mulatta, Gene Ontology annotations

Binding to D3 vitamins.

Identifier: GO:1902271
Parent terms: is a vitamin D binding
Child terms with annotated genes: calcitriol binding (1); calcidiol binding (1)
Aspect: molecular function
Evidence codes: IEA electronic annotation

Genes annotated directly (1):
- CYP2R1 (cytochrome P450 family 2 subfamily R member 1): enables, IEA

Further genes annotated to more specific terms (2):
- GC (GC vitamin D binding protein)
- VDR (vitamin D receptor)
